# hydroxypyruvate reductase (NADH) activity

Organism: Arabidopsis thaliana
Source: Gene Ontology annotations
Aspect: molecular function
Evidence codes: IBA biological aspect of ancestor; IDA direct assay; IEA electronic annotation; NAS non-traceable author statement

Catalysis of the reaction: (R)-glycerate + NAD+ = 3-hydroxypyruvate + NADH + H+.

Genes annotated directly (2):
- AT1G79870 (D-isomer specific 2-hydroxyacid dehydrogenase family protein): enables, IEA
- HPR (hydroxypyruvate reductase): enables, NAS PMID:12154131; IDA PMID:18952776; IEA; IBA

Identifier: GO:0008465
Synonyms: glycerate dehydrogenase (NAD+) activity
Parent terms: is a hydroxypyruvate reductase [NAD(P)H] activity
